GO term: negative regulation of bone development
Species: Xenopus tropicalis
Database: Gene Ontology annotations
Description: Any process that stops, prevents or reduces the frequency, rate or extent of bone development.
Identifier: GO:1903011
Synonyms: down regulation of bone development; down-regulation of bone development; downregulation of bone development
Parent terms: is a negative regulation of developmental process; is a negative regulation of multicellular organismal process; is a regulation of bone development
Regulates: negatively regulates bone development
Aspect: biological process
Evidence codes: ISS sequence or structural similarity

Genes annotated directly (1):
- bglap (bone gamma-carboxyglutamate protein): acts upstream of or within, ISS
